Gene set: PMC2943625-supp Gkq287 SupplResults.xls-AR Mod Cand And targets-Modulator Candidates And Targets Used For Detecting Modulators Of Androgen Receptor AR AR
Species: Homo sapiens
Database: Enrichr library Rummagene transcription factors
Study: PMC2943625
Set type: gene sets mined from supplementary tables of open-access papers
Resource: https://rummagene.com/

Genes (130):
- PRMT1 (protein arginine methyltransferase 1)
- CDK7 (cyclin dependent kinase 7)
- HIPK3 (homeodomain interacting protein kinase 3)
- PIAS2 (protein inhibitor of activated STAT 2)
- MYBBP1A (MYB binding protein 1a)
- GTF2H1 (general transcription factor IIH subunit 1)
- CCND1 (cyclin D1)
- NSD1 (nuclear receptor binding SET domain protein 1)
- NCOR2 (nuclear receptor corepressor 2)
- NCOA1 (nuclear receptor coactivator 1)
- GTF2F2 (general transcription factor IIF subunit 2)
- PTEN (phosphatase and tensin homolog)
- NISCH (nischarin)
- JUN (Jun proto-oncogene, AP-1 transcription factor subunit)
- CCNE1 (cyclin E1)
- RB1 (RB transcriptional corepressor 1)
- RAF1 (Raf-1 proto-oncogene, serine/threonine kinase)
- RAD9A (RAD9 checkpoint clamp component A)
- KDM1A (lysine demethylase 1A)
- ATF2 (activating transcription factor 2)
- RBAK (RB associated KRAB zinc finger)
- RUNX1 (RUNX family transcription factor 1)
- TMF1 (TATA element modulatory factor 1)
- MDM2 (MDM2 proto-oncogene)
- STAT3 (signal transducer and activator of transcription 3)
- MED14 (mediator complex subunit 14)
- POU5F1B (POU class 5 homeobox 1B)
- PIAS1 (protein inhibitor of activated STAT 1)
- RNF14 (ring finger protein 14)
- RAN (RAN, member RAS oncogene family)
- FOXO1 (forkhead box O1)
- RACK1 (receptor for activated C kinase 1)
- SUMO1 (small ubiquitin like modifier 1)
- CASP1 (caspase 1)
- UBE2I (ubiquitin conjugating enzyme E2 I)
- COX5B (cytochrome c oxidase subunit 5B)
- GAK (cyclin G associated kinase)
- KAT2B (lysine acetyltransferase 2B)
- PAK6 (p21 (RAC1) activated kinase 6)
- DAP3 (death associated protein 3)
- SART3 (spliceosome associated factor 3, U4/U6 recycling protein)
- SMAD3 (SMAD family member 3)
- TRIP4 (thyroid hormone receptor interactor 4)
- TLE5 (TLE family member 5, transcriptional modulator)
- CDC25B (cell division cycle 25B)
- PXN (paxillin)
- WIPI1 (WD repeat domain, phosphoinositide interacting 1)
- HSP90AA4P (heat shock protein 90 alpha family class A member 4, pseudogene)
- HDAC1 (histone deacetylase 1)
- KAT5 (lysine acetyltransferase 5)
- PSMC3IP (PSMC3 interacting protein)
- SMAD1 (SMAD family member 1)
- NR0B2 (nuclear receptor subfamily 0 group B member 2)
- SP1 (Sp1 transcription factor)
- HSP90AA1 (heat shock protein 90 alpha family class A member 1)
- APOL2 (apolipoprotein L2)
- ZMIZ1 (zinc finger MIZ-type containing 1)
- BAG1 (BAG cochaperone 1)
- NRIP1 (nuclear receptor interacting protein 1)
- CDK9 (cyclin dependent kinase 9)
- CTNNB1 (catenin beta 1)
- DAXX (death domain associated protein)
- PIAS3 (protein inhibitor of activated STAT 3)
- SPDEF (SAM pointed domain containing ETS transcription factor)
- XRCC5 (X-ray repair cross complementing 5)
- TRIM24 (tripartite motif containing 24)
- TGFB1I1 (transforming growth factor beta 1 induced transcript 1)
- UBE3A (ubiquitin protein ligase E3A)
- SLC25A4 (solute carrier family 25 member 4)
- ESR1 (estrogen receptor 1)
- SMAD4 (SMAD family member 4)
- CDC37 (cell division cycle 37, HSP90 cochaperone)
- TGIF1 (TGFB induced factor homeobox 1)
- NR5A1 (nuclear receptor subfamily 5 group A member 1)
- POU2F1 (POU class 2 homeobox 1)
- EP300 (EP300 lysine acetyltransferase)
- BUB1B-PAK6 (BUB1B-PAK6 readthrough)
- SRY (sex determining region Y)
- APPBP2 (amyloid beta precursor protein binding protein 2)
- NONO (non-POU domain containing octamer binding)
- IDE (insulin degrading enzyme)
- RUNX2 (RUNX family transcription factor 2)
- PA2G4 (proliferation-associated 2G4)
- RCHY1 (ring finger and CHY zinc finger domain containing 1)
- NCOA3 (nuclear receptor coactivator 3)
- AKT1 (AKT serine/threonine kinase 1)
- PRPF6 (pre-mRNA processing factor 6)
- NR0B1 (nuclear receptor subfamily 0 group B member 1)
- PNRC2 (proline rich nuclear receptor coactivator 2)
- CAV1 (caveolin 1)
- RAD54L2 (RAD54 like 2)
- NCOR1 (nuclear receptor corepressor 1)
- NR3C1 (nuclear receptor subfamily 3 group C member 1)
- DCAF6 (DDB1 and CUL4 associated factor 6)
- NCOA4 (nuclear receptor coactivator 4)
- CALR (calreticulin)
- DDC (dopa decarboxylase)
- FLNA (filamin A)
- HMGB1 (high mobility group box 1)
- CASP7 (caspase 7)
- APOL1 (apolipoprotein L1)
- RANBP9 (RAN binding protein 9)
- CREBBP (CREB binding lysine acetyltransferase)
- PIAS4 (protein inhibitor of activated STAT 4)
- RELA (RELA proto-oncogene, NF-kB subunit)
- JMJD1C (jumonji domain containing 1C)
- EFCAB6 (EF-hand calcium binding domain 6)
- MAPK1 (mitogen-activated protein kinase 1)
- POU5F1 (POU class 5 homeobox 1)
- IARS1 (isoleucyl-tRNA synthetase 1)
- CCNH (cyclin H)
- NCOA2 (nuclear receptor coactivator 2)
- TSG101 (tumor susceptibility 101)
- NFKB1 (nuclear factor kappa B subunit 1)
- UXT (ubiquitously expressed prefoldin like chaperone)
- GSN (gelsolin)
- FHL2 (four and a half LIM domains 2)
- EGFR (epidermal growth factor receptor)
- MED1 (mediator complex subunit 1)
- NR2C1 (nuclear receptor subfamily 2 group C member 1)
- BRCA1 (BRCA1 DNA repair associated)
- CASP3 (caspase 3)
- NR2C2 (nuclear receptor subfamily 2 group C member 2)
- PELP1 (proline, glutamate and leucine rich protein 1)
- GAPDH (glyceraldehyde-3-phosphate dehydrogenase)
- RNASEL (ribonuclease L)
- CDK6 (cyclin dependent kinase 6)
- SVIL (supervillin)
- RAC3 (Rac family small GTPase 3)
- XRCC6 (X-ray repair cross complementing 6)
